Organism: Mus musculus
Source: Gene Ontology annotations
Aspect: molecular function
Evidence codes: IBA biological aspect of ancestor; IDA direct assay; IEA electronic annotation; IMP mutant phenotype; ISO sequence orthology; ISS sequence or structural similarity

Genes annotated directly (3):
- Abcc1 (ATP-binding cassette, sub-family C member 1): enables, IMP PMID:16458308; IDA (occurs in keratinocyte) PMID:26454883; IMP PMID:9803459; IEA; 2 more
- Abcb6 (ATP-binding cassette, sub-family B member 6): enables, IMP PMID:22294697; IDA PMID:27507172; IEA; ISS; 1 more
- Abcc5 (ATP-binding cassette, sub-family C member 5): enables, IMP PMID:17540771; IEA; IBA; ISO PMID:15345330

Genes annotated directly: enables, IEA (37):
- Abca1 (ATP-binding cassette, sub-family A member 1)
- Abca12 (ATP-binding cassette, sub-family A member 12)
- Abca13 (ATP-binding cassette, sub-family A member 13)
- Abca14 (ATP-binding cassette, sub-family A member 14)
- Abca15 (ATP-binding cassette, sub-family A member 15)
- Abca16 (ATP-binding cassette, sub-family A member 16)
- Abca17 (ATP-binding cassette, sub-family A member 17)
- Abca2 (ATP-binding cassette, sub-family A member 2)
- Abca3 (ATP-binding cassette, sub-family A member 3)
- Abca4 (ATP-binding cassette, sub-family A member 4)
- Abca5 (ATP-binding cassette, sub-family A member 5)
- Abca6 (ATP-binding cassette, sub-family A member 6)
- Abca7 (ATP-binding cassette, sub-family A member 7)
- Abca9 (ATP-binding cassette, sub-family A member 9)
- Abcb11 (ATP-binding cassette, sub-family B member 11)
- Abcb1a (ATP-binding cassette, sub-family B member 1A)
- Abcb1b (ATP-binding cassette, sub-family B member 1B)
- Abcb4 (ATP-binding cassette, sub-family B member 4)
- Abcb5 (ATP-binding cassette, sub-family B member 5)
- Abcb7 (ATP-binding cassette, sub-family B member 7)
- Abcb8 (ATP-binding cassette, sub-family B member 8)
- Abcb9 (ATP-binding cassette, sub-family B member 9)
- Abcc2 (ATP-binding cassette, sub-family C member 2)
- Abcc3 (ATP-binding cassette, sub-family C member 3)
- Abcc8 (ATP-binding cassette, sub-family C member 8)
- Abcd1 (ATP-binding cassette, sub-family D member 1)
- Abcd2 (ATP-binding cassette, sub-family D member 2)
- Abcd3 (ATP-binding cassette, sub-family D member 3)
- Abcd4 (ATP-binding cassette, sub-family D member 4)
- Abcg1 (ATP binding cassette subfamily G member 1)
- Abcg2 (ATP binding cassette subfamily G member 2 (Junior blood group))
- Abcg3 (ATP binding cassette subfamily G member 3)
- Abcg4 (ATP binding cassette subfamily G member 4)
- Abcg5 (ATP binding cassette subfamily G member 5)
- Abcg8 (ATP binding cassette subfamily G member 8)
- Tap1
- Tap2

Genes annotated directly: enables, IEA; IBA (5):
- Abcc12 (ATP-binding cassette, sub-family C member 12)
- Abcc4 (ATP-binding cassette, sub-family C member 4)
- Abcc6 (ATP-binding cassette, sub-family C member 6)
- Abcc9 (ATP-binding cassette, sub-family C member 9)
- Cftr (CF transmembrane conductance regulator)

Genes annotated directly: enables, IEA; ISS; ISO (4):
- Abca8a (ATP-binding cassette, sub-family A member 8a)
- Abca8b (ATP-binding cassette, sub-family A member 8b)
- Abcb10 (ATP-binding cassette, sub-family B member 10)
- Abcc10 (ATP-binding cassette, sub-family C member 10)

Further genes annotated to more specific terms (6):
- Ralbp1 (ralA binding protein 1)
- Slc36a1 (solute carrier family 36 (proton/amino acid symporter), member 1)
- Atp13a4 (ATPase type 13A4)
- Lmbrd1 (LMBR1 domain containing 1)
- Atp13a2 (ATPase type 13A2)
- Atp13a3 (ATPase type 13A3)

GO term: ABC-type transporter activity
Primary active transporter characterized by two nucleotide-binding domains and two transmembrane domains. Uses the energy generated from ATP hydrolysis to drive the transport of a substance across a membrane.
Identifier: GO:0140359
Synonyms: ABC transporter; ABC-type efflux permease activity; ABC-type efflux porter activity; ABC-type transmembrane transporter activity; ABC-type uptake permease activity; ATP binding cassette transporter
Parent terms: is a ATPase-coupled transmembrane transporter activity
Child terms with annotated genes: ABC-type xenobiotic transporter activity (17); ABC-type polyamine transporter activity (3); ABC-type sulfate transporter activity (1); ABC-type vitamin B12 transporter activity (3); ABC-type oligopeptide transporter activity (2); ABC-type glutathione S-conjugate transporter activity (7); ABC-type bile acid transporter activity (3); ABC-type heme transporter activity (1); ABC-type peptide transporter activity (3); ABC-type fatty-acyl-CoA transporter activity (1); ABC-type sterol transporter activity (2); ABC-type alkanesulfonate transporter transporter activity (1); ABC-type iron-sulfur cluster transporter activity (1); ABC-type 3',5'-cyclic GMP transmembrane transporter activity (2)
